Organism: Homo sapiens
Source: Enrichr library lncHUB lncRNA Co-Expression
Set type: genes whose expression correlates most with the named gene across public RNA-seq samples
Resource: https://amp.pharm.mssm.edu/lnchub/

Genes (100):
- FOLH1 (folate hydrolase 1)
- PLPP1 (phospholipid phosphatase 1)
- MCCC2 (methylcrotonyl-CoA carboxylase subunit 2)
- PIGH (phosphatidylinositol glycan anchor biosynthesis class H)
- RABEP2 (rabaptin, RAB GTPase binding effector protein 2)
- CPNE4 (copine 4)
- PPP3CA (protein phosphatase 3 catalytic subunit alpha)
- TRPV6 (transient receptor potential cation channel subfamily V member 6)
- RAB3B (RAB3B, member RAS oncogene family)
- PDLIM5 (PDZ and LIM domain 5)
- ANO7 (anoctamin 7)
- CAB39L (calcium binding protein 39 like)
- PCNX4 (pecanex 4)
- TMPRSS2 (transmembrane serine protease 2)
- SMS (spermine synthase)
- TRPM8 (transient receptor potential cation channel subfamily M member 8)
- SPON2 (spondin 2)
- CFAP69 (cilia and flagella associated protein 69)
- PRAC2 (PRAC2 small nuclear protein)
- CPLX3 (complexin 3)
- HEBP2 (heme binding protein 2)
- ACACA (acetyl-CoA carboxylase alpha)
- NEDD4L (NEDD4 like E3 ubiquitin protein ligase)
- RNF41 (ring finger protein 41)
- ZNF613 (zinc finger protein 613)
- MESP1 (mesoderm posterior bHLH transcription factor 1)
- RDH11 (retinol dehydrogenase 11)
- TXNDC16 (thioredoxin domain containing 16)
- RWDD2A (RWD domain containing 2A)
- PM20D2 (peptidase M20 domain containing 2)
- GOLM1 (golgi membrane protein 1)
- PRIM2 (DNA primase subunit 2)
- NCAPD3 (non-SMC condensin II complex subunit D3)
- BEND4 (BEN domain containing 4)
- PGM3 (phosphoglucomutase 3)
- PMEPA1 (prostate transmembrane protein, androgen induced 1)
- ARG2 (arginase 2)
- POTEM (POTE ankyrin domain family member M)
- SLC30A4 (solute carrier family 30 member 4)
- GLB1L3 (galactosidase beta 1 like 3)
- PNPLA7 (patatin like domain 7, lysophospholipase)
- ARHGAP6 (Rho GTPase activating protein 6)
- TUT7 (terminal uridylyl transferase 7)
- STEAP1 (STEAP family member 1)
- TRPM4 (transient receptor potential cation channel subfamily M member 4)
- TSPAN1 (tetraspanin 1)
- SPDEF (SAM pointed domain containing ETS transcription factor)
- PDE9A (phosphodiesterase 9A)
- TBPL1 (TATA-box binding protein like 1)
- STEAP2 (STEAP2 metalloreductase)
- OR51E2 (olfactory receptor family 51 subfamily E member 2)
- DHRS7 (dehydrogenase/reductase 7)
- GREB1 (growth regulating estrogen receptor binding 1)
- TMEFF2 (transmembrane protein with EGF like and two follistatin like domains 2)
- C1QTNF9 (C1q and TNF related 9)
- CAMKK2 (calcium/calmodulin dependent protein kinase kinase 2)
- YIPF1 (Yip1 domain family member 1)
- NANS (N-acetylneuraminate synthase)
- VTI1B (vesicle transport through interaction with t-SNAREs 1B)
- ALDH1A3 (aldehyde dehydrogenase 1 family member A3)
- NKX3-1 (NK3 homeobox 1)
- SGSM3 (small G protein signaling modulator 3)
- DMXL1 (Dmx like 1)
- CHRM1 (cholinergic receptor muscarinic 1)
- H2AJ (H2A.J histone)
- NAAA (N-acylethanolamine acid amidase)
- MIPEP (mitochondrial intermediate peptidase)
- SLC26A5 (solute carrier family 26 member 5)
- RCAN3 (regulator of calcineurin 3)
- CHRNA2 (cholinergic receptor nicotinic alpha 2 subunit)
- FAAH (fatty acid amide hydrolase)
- POTEH (POTE ankyrin domain family member H)
- ADRB1 (adrenoceptor beta 1)
- ABCC4 (ATP binding cassette subfamily C member 4 (PEL blood group))
- POTEG (POTE ankyrin domain family member G)
- TTC6 (tetratricopeptide repeat domain 6)
- ZNF350 (zinc finger protein 350)
- GLB1L2 (galactosidase beta 1 like 2)
- KLK4 (kallikrein related peptidase 4)
- PRAC1 (PRAC1 small nuclear protein)
- KLK3 (kallikrein related peptidase 3)
- TRIM68 (tripartite motif containing 68)
- ELK4 (ETS transcription factor ELK4)
- HOXB13 (homeobox B13)
- ZNF761 (zinc finger protein 761)
- TRIM36 (tripartite motif containing 36)
- LMAN1L (lectin, mannose binding 1 like)
- ZNF615 (zinc finger protein 615)
- NWD1 (NACHT and WD repeat domain containing 1)
- OR52R1 (olfactory receptor family 52 subfamily R member 1)
- ACP3 (acid phosphatase 3)
- FBXO25 (F-box protein 25)
- SORD (sorbitol dehydrogenase)
- ADPRM (ADP-ribose/CDP-alcohol diphosphatase, manganese dependent)
- TBL1Y (transducin beta like 1 Y-linked)
- SLC45A3 (solute carrier family 45 member 3)
- PLPP6 (phospholipid phosphatase 6)
- ERGIC1 (endoplasmic reticulum-golgi intermediate compartment 1)
- CREB3L4 (cAMP responsive element binding protein 3 like 4)
- C1QTNF9B (C1q and TNF related 9B)

Gene set: LINC01297
